Gene list: ERICH6-AS1
Species: Homo sapiens
Database: Enrichr library lncHUB lncRNA Co-Expression
Set type: genes whose expression correlates most with the named gene across public RNA-seq samples
Resource: https://amp.pharm.mssm.edu/lnchub/

Genes (100):
RIBC1, ARL16, TMEM42, CFAP126, DRC3, NME5, ENO4, CFAP90, EFCAB12, CFAP210, CCDC157, POLR2I, FBXO15, DNAAF3, MORN2, KIF9, TMEM234, SPATA17, CATIP, LRRC43, INO80B-WBP1, DNAAF8, DRC7, MRPL53, C20orf96,
WDR93, TRAPPC1, IFTAP, CCDC24, MYG1, PTRHD1, C19orf53, CENPS-CORT, SPA17, CFAP91, IFT43, DYNLT2B, CCDC40, ERICH6, RAB36, NEK11, DNAAF4, TCTN1, FUZ, FOXJ1, ZNF487, PFDN5, ODAD4, SPAG8, LEKR1,
CCDC102A, CETN2, TCTN2, MLF1, OSCP1, PPIL6, LIAT1, SPACA9, NPHP1, DRC2, WDR54, DENND6B, KLHDC9, ZMYND10, DYNLRB2, DALRD3, PIH1D2, FAM81B, NAA38, MDH1B, CIMAP3, ZMYND12, LRTOMT, DPCD, WBP1,
DRC10, RFXANK, CCDC142, ZNF691, DNAJC4, PIERCE1, B9D1, CFAP206, DNAI7, EFHC2, ATRAID, DRC12, IFT46, SPEF1, CIMIP6, TEKT2, ERI3, CFAP96, LRRC23, AGBL5, MORN1, DNALI1, IFT22, B9D2, PSENEN
